Set: Discordant ventriculoarterial connection
Species: Homo sapiens
Database: Enrichr library DisGeNET
Set type: genes associated with a disease
Resource: https://www.disgenet.org

Genes (28):
CFAP53, CFC1, CFC1B, DNMT1, DVL2, FANCB, FKTN, GATA6, GDF1, GJA5, GJA8, GPC3, GPC4, HIF1A, HOXA1, HOXD13, HSPG2, MED13, MED13L, NKX2-5, NKX2-6, NODAL, PHGDH, PIGL, RAB23,
TBX1, TSC1, ZIC3
